regulation of cellular respiration (GO:0043457)
Drosophila melanogaster, FlyEnrichr library GO Biological Process GeneRIF Predicted zscore

Set type: genes predicted for the term from their co-expression with genes already linked to it

Genes (15):
cnk H Nup153 Nup154 pds5 wge Spc105R sktl dx Polr2A mei-41 PolH Sym Dcr-1 POSH
